Organism: Drosophila melanogaster
Source: FlyBase phenotype annotations (phenotypic class, or the anatomical structure affected)

Genes whose perturbation gives this phenotype (47):
- hh (hedgehog): hh<ts2> (heat sensitive) PMID:16236766
- lace (lace): lace<2> PMID:10490662; lace<k05305> PMID:10490662
- l(2)gl (lethal (2) giant larvae): l(2)gl<334> PMID:14657233
- N (Notch): N<55e11> PMID:10375505; N<l1N-ts1> PMID:10375505
- crol (crooked legs): crol<04418> PMID:9521911; crol<k08217> PMID:12679111
- Sb (Stubble): Sb<63b> PMID:2015798; Sb<63b> PMID:12710964; Sb<1> PMID:2015798
- Taldo (Transaldolase): tal<1> PMID:17439302
- pie (pineapple eye): pie<EB3> PMID:14704172
- Dll (Distal-less): Dll<17> (somatic clone) PMID:9303541; Dll<17> (somatic clone) PMID:9834190
- l(2)gd1 (lethal (2) giant discs 1): l(2)gd1<1> PMID:4994924
- cutlet (cutlet): cutlet<rJ865a> (somatic clone) PMID:11161570
- RpS21 (Ribosomal protein S21): RpS21<k16814> PMID:10022917
- ecd (ecdysoneless): ecd<1> (heat sensitive) PMID:8293578
- slmb (supernumerary limbs): slmb<00295> PMID:9693144; slmb<05415> PMID:9693144; slmb<e4-1> PMID:9693144
- sgg (shaggy): sgg<M1-1> (somatic clone) PMID:9056781
- wg (wingless): wg<l-12> (heat sensitive) PMID:16236766; wg<Act5C.PS> PMID:15707896; wg<αTub84B.Tag:HA> (somatic clone) PMID:16281037
- Vps2 (Vacuolar protein sorting 2): Vps2<2> (somatic clone - Minute background, third instar larval stage) PMID:23676709
- Pen (Pendulin): oho31<k14401b> (larval stage) PMID:7790349
- dac (dachshund): dac<3> PMID:7821215; dac<1> PMID:7821215
- qrt (quartet): qrt<1> PMID:17248839
- DCP2 (Decapping protein 2): DCP2<tb> (third instar larval stage) PMID:32591349
- mxc (multi sex combs): mxc<16a-1> PMID:9691040; mxc<1> PMID:9691040
- crc (cryptocephal): crc<E98> PMID:10924469; crc<R6> PMID:10924469; crc<1> PMID:10924469; 4 more
- SmD3 (Small ribonucleoprotein particle protein SmD3): SmD3<k09037> PMID:12072471
- sqh (spaghetti squash): sqh<hs.PE> PMID:8625837
- myo (myoglianin): myo<Δ1> (larval stage) PMID:32633716
- Psn (Presenilin): Psn<B3> PMID:10491396
- tkv (thickveins): tkv<04415> PMID:8756722; tkv<8> PMID:10934021
- mnd (minidiscs): mnd<1> PMID:17248839
- Set8 (SET domain containing 8): Set8<20> PMID:15681608
- cub (currant bun): cub<1> PMID:8683095
- esg (escargot): esg<G66> (somatic clone) PMID:10393119
- br (broad): br<5> PMID:12679111
- PolE2 (DNA polymerase epsilon subunit 2): PolE2<LL07627> (third instar larval stage) PMID:24224125
- dachs (dachs): dachs<GC13> PMID:16735478; dachs<GC2> PMID:16735478
- mcd (microdiscs): mcd<1602> PMID:17248839
- amon (amontillado): amon<Q178st> PMID:19559693; amon<C241Y> PMID:19559693
- did (diminished discs): did<1> PMID:17248839
- Dis3l2 (Dis3 like 3'-5' exoribonuclease 2): Dis3l2<12> PMID:33370287
- boca (boca): boca<1> (distal) PMID:12581524
- dpp (decapentaplegic): dpp<D-ci.ptc> PMID:21653228; dpp<αTub84B.PN> PMID:8756722
- hep (hemipterous): hep<r75> PMID:10556069
- E(z) (Enhancer of zeste): E(z)<5> PMID:17248839
- Elp3 (Elongator complex protein 3): Elp3<Ex1> PMID:21288872
- Ubx (Ultrabithorax): Ubx<9.22> PMID:1935688
- dsh (dishevelled): dsh<3> PMID:8756722
- Oda (Ornithine decarboxylase antizyme): Oda<lex47> PMID:12072471

Further genes annotated to more specific terms (14):
- abd-A (abdominal A)
- Antp (Antennapedia)
- cg (combgap)
- dlg1 (discs large 1)
- ex (expanded)
- ft (fat)
- InR (Insulin-like receptor)
- l(1)7Ad (lethal (1) 7Ad)
- l(2)k04301a (lethal (2) k04301a)
- l(2)k11512 (lethal (2) k11512)
- pcm (pacman)
- Sp1 (Sp1)
- ss (spineless)
- TfAP-2 (Transcription factor AP-2)

Phenotype: leg disc
Imaginal disc that is a precursor of a leg (a ventral thoracic structure of the adult).
Identifier: FBbt:00001780
Synonyms: ventral thoracic disc; ventral thoracic disk
Parent terms: is a imaginal disc; part of larval thoracic segment
Child terms with annotated genes: prothoracic leg disc (12); mesothoracic leg disc (13); metathoracic leg disc (13); leg disc anterior compartment (1); presumptive tarsal segment 4 (1)
